Drug targets in DrugBank (Homo sapiens), drug, status and target genes

3h-Indole-5,6-Diol (experimental): LTF
Nimesulide (approved, withdrawn): LTF, TNFSF10, PLA2G2E, PTGS2
Nitrilotriacetic acid (experimental): LTF
Parecoxib (approved): LTF, PTGS2
alpha-D-Fucopyranose (experimental): LTF
Bafetinib (status not stated): LYN
(R)-Propylene glycol (experimental): LYZ
(S)-Aspartimide (experimental): LYZ
4-methyl-umbelliferyl-N-acetyl-chitobiose (experimental): LYZ
Arsanilic acid (experimental): LYZ
Aspartic acid (approved, nutraceutical): LYZ, GRIN1, ASPA, GRIN2A, GOT1, ACY1, GOT2, SLC1A1, DARS2, ASNS, PAICS, ASS1, ADSS1, RNASE1, ASRGL1, GRIN2B, DARS1, ASPH, ADSS2, SLC25A12, SLC25A13
Cu-Cyclam (experimental): LYZ
Dodecyl sulfate (experimental): LYZ
Methylumbelliferyl chitotriose (experimental): LYZ
N-acetyl-beta-D-glucosaminyl-(1->4)-N-acetyl-beta-D-glucosamine (experimental): LYZ, B4GALT1
Propyl alcohol (approved): LYZ
Sucrose (approved, experimental): LYZ, ACTA1, ATOX1, TAS1R2, RTCB
Triacetylchitotriose (experimental): LYZ
UNDECA-3,7-DIENE-1,3,7,11-TETRACARBALDEHYDE (experimental): LYZ
p-Toluenesulfonic acid (experimental): LYZ, CTSH
1-3 Sugar Ring of Pentamannosyl 6-Phosphate (experimental): M6PR
Alglucosidase alfa (approved): M6PR
alpha-D-mannose 6-phosphate (experimental): M6PR, IGF2R
Kifunensine (experimental): MAN1B1, MAN2A1
Methyl-2-S-(Alpha-D-Mannopyranosyl)-2-Thio-Alpha-D-Mannopyranoside (experimental): MAN1B1
(1R,2R,3R,4S,5R)-4-(Benzylamino)-5-(methylthio)cyclopentane-1,2,3-triol (experimental): MAN2A1
1-deoxymannojirimycin (experimental): MAN2A1
2-deoxy-2-fluoro-alpha-D-mannosyl fluoride (experimental): MAN2A1
5-Thio-a/B-D-Mannopyranosylamine (experimental): MAN2A1
5-fluoro-beta-L-gulosyl fluoride (experimental): MAN2A1
Ghavamiol (experimental): MAN2A1
Tridolgosir (experimental): MAN2A1
Bifemelane (experimental): MAOA
Brofaromine (experimental): MAOA
CX157 (status not stated): MAOA
Clorgiline (experimental): MAOA
Decyl(dimethyl)phosphine oxide (experimental): MAOA
Posizolid (status not stated): MAOA
Procarbazine (approved): MAOA
(1Z)-4-(4-FLUOROPHENYL)-2-METHYLIDENEBUTAN-1-IMINE (experimental): MAOB
